micb
Homo sapiens, Harmonizome dataset GeneRIF Biological Term Annotations

MHC class I polypeptide-related sequence B. This gene encodes a heavily glycosylated protein which is a ligand for the NKG2D type II receptor. Binding of the ligand activates the cytolytic response of natural killer (NK) cells, CD8 alphabeta T cells, and gammadelta T cells which express the receptor. This protein is stress-induced and is similar to MHC class I molecules; however, it does not associate with beta-2-microglobulin or bind peptides. Alternative splicing results in multiple transcript variants. [provided by RefSeq, Jan 2014] (NCBI Entrez Gene Database, 4277)

Set type: biological term
Association: gene-biological term associations from literature-supported statements describing functions of genes
Measurement: association by literature curation

Genes (9):
- KLRK1 (killer cell lectin like receptor K1)
- PLCE1 (phospholipase C epsilon 1)
- DICER1 (dicer 1, ribonuclease III)
- ULBP2 (UL16 binding protein 2)
- MIR10B (microRNA 10b)
- ADAM10 (ADAM metallopeptidase domain 10)
- MICA (MHC class I polypeptide-related sequence A)
- ADAM17 (ADAM metallopeptidase domain 17)
- MICB (MHC class I polypeptide-related sequence B)
